Organism: Schizosaccharomyces pombe
Source: Gene Ontology annotations
Aspect: cellular component
Evidence codes: IBA biological aspect of ancestor; IDA direct assay; IEA electronic annotation; IPI physical interaction

Genes annotated directly (15):
- apc10: part of, IPI PMID:12477395; IDA PMID:15060174; IEA; IBA
- apc11: part of, IDA PMID:12477395; IPI PMID:12477395; IDA PMID:15060174; IEA; 1 more
- apc13: part of, IDA PMID:12477395; IPI PMID:12477395; IDA PMID:15060174; IEA; 1 more
- apc14: part of, IDA PMID:12477395; IPI PMID:12477395; IDA PMID:15060174
- apc15: part of, IDA PMID:12477395; IPI PMID:12477395; IDA PMID:15060174; IEA
- apc2: part of, IDA PMID:12477395; IPI PMID:12477395; IDA PMID:15060174; IBA
- apc5: part of, IDA PMID:12477395; IPI PMID:12477395; IDA PMID:15060174; IEA; 1 more
- cut20: part of, IDA PMID:10082519; IDA PMID:10526233; IPI PMID:12477395; IDA PMID:15060174; 2 more
- cut23: part of, IDA PMID:10526233; IPI PMID:12477395; IDA PMID:15060174; IDA PMID:16950791; 2 more
- cut4: part of, IPI PMID:12477395; IDA PMID:15060174; IDA PMID:8918880; IEA; 1 more
- cut9: part of, IPI PMID:12477395; IDA PMID:15060174; IDA PMID:9264466; IBA; 1 more
- hcn1: part of, IPI PMID:12477395; IDA PMID:15060174; IDA PMID:16950791; IEA
- mfr1 (ubiquitin ligase Mfr1): part of, IBA
- nuc2: part of, IPI PMID:12477395; IDA PMID:15060174; IDA PMID:9264466; IBA; 1 more
- slp1 (ubiquitin ligase Slp1): part of, IBA

GO term: anaphase-promoting complex
A ubiquitin ligase complex that degrades mitotic cyclins and anaphase inhibitory protein, thereby triggering sister chromatid separation and exit from mitosis. Substrate recognition by APC occurs through degradation signals, the most common of which is termed the Dbox degradation motif, originally discovered in cyclin B.
Identifier: GO:0005680
Synonyms: anaphase promoting complex; cyclosome
Parent terms: is a nuclear ubiquitin ligase complex; is a cullin-RING ubiquitin ligase complex
